Organism: Homo sapiens
Source: Human Phenotype Ontology gene annotations

Genes with this phenotype in their diseases (1):
- SLC5A1 (solute carrier family 5 member 1): Glucose-galactose malabsorption (ORPHA:35710, very frequent)

Phenotype: Osmotic diarrhea
Osmotic diarrhea results from the presence of osmotically active, poorly absorbed solutes in the bowel lumen that inhibit normal water and electrolyte absorption.
Identifier: HP:0033310
Parent terms: is a Diarrhea
